Organism: Homo sapiens
Source: Enrichr library Rare Diseases AutoRIF ARCHS4 Predictions
Set type: genes associated with a disease
Resource: https://amp.pharm.mssm.edu/geneshot/

Genes (200):
ABAT, ACAP3, AFDN, AGAP1, AGAP3, AGRN, AGT, AP3D1, APP, ARFGAP1, ARHGAP21, ARHGAP33, ARHGAP35, ARHGAP39, ARHGEF17, ARNT2, ARVCF, ATN1, ATP1B2, ATRN, B4GALNT4, BAG6, BCAN, BOC, C2orf72,
CABLES1, CADM4, CBARP, CD276, CDC42BPB, CDC42EP1, CDC42EP4, CDK16, CDK2, CELSR2, CHPF, CIC, CKB, CLCN7, CLIP2, CNTFR, COL11A2, COL27A1, CORO2B, CSNK1E, CSPG4, CUL7, CX3CL1, DAB2IP, DAG1,
DCLK2, DCT, DCTN1, DDR1, DHCR7, DVL3, DYNC1LI2, EDNRB, ERBB3, ERF, FADS2, FAM168A, FASN, FGFBP3, FGFR3, FKBP10, FMNL2, FOXP4, FRG2DP, FSCN1, GDI1, GNB1, GPM6B, GPRC5B, GPT2,
HELT, HES1, HIPK2, HMGCS1, HS6ST1, IGDCC3, IGSF3, IGSF8, INTS1, IRS1, JAG1, JUN, KIF1B, LAMB2, LGALS3BP, LLGL1, LRP4, LRP5, LZTS1, LZTS2, MAP4, MAP4K4, MARCKSL1, MEGF8, MELTF,
MLANA, MLLT1, MMP17, MPZ, MTCL2, MTSS2, MVB12B, MVD, NAV2, NCAN, NEO1, NFE2L1, NLGN2, NOMO1, NOTCH3, NPAS3, NRBP2, NTN1, OBSL1, PCBP4, PCDHGC3, PCGF2, PCYT2, PEG3, PHLDB1,
PIK3R2, PLCG1, PLOD3, PLXNA1, PLXNB1, PLXNB3, PMEL, POU3F3, POU3F4, PRAG1, PRRC2A, PRRC2B, PTMS, PTN, PTPN23, PTPRF, PTPRS, PTTG1IP, PYGB, QKI, RAI1, RFX4, ROBO1, RRBP1, RTKN,
RUSF1, S100A1, S100B, SCAF1, SCD, SCRIB, SCRN1, SDC3, SELENON, SEMA4G, SEMA5B, SERPINF1, SH3BP4, SH3PXD2B, SLC24A5, SLC39A7, SLC4A2, SLC6A8, SLIT2, SMO, SORT1, SOX12, SOX2, SPAG9, SPTAN1,
SQLE, SREBF1, SREBF2, ST3GAL4, SYT11, TAOK2, TBC1D16, TCF12, TIMP2, TLE1, TMEM132A, TMEM63B, TNPO2, TTYH1, TTYH3, TYR, VANGL2, VAT1, VAV2, VIM, WDR6, WSCD1, ZC3H7B, ZCCHC24, ZMIZ1

Set: Polysyndactyly type Haas
